RPN6
Saccharomyces cerevisiae, YeastEnrichr library PPI Hubs BioGRID 2018

Set type: interaction partners of the named gene

Genes (67):
- ATG12 (Atg12p)
- BFR1 (Bfr1p)
- BUD32 (serine/threonine protein kinase BUD32)
- CCR4 (CCR4-NOT core exoribonuclease subunit CCR4)
- CSE4 (centromeric DNA-binding histone H3-like protein CSE4)
- DHH1 (DExD/H-box ATP-dependent RNA helicase DHH1)
- ECM29 (Ecm29p)
- ERV46 (retrograde cargo receptor ERV46)
- ESC1 (Esc1p)
- EST1 (Est1p)
- FUN30 (DNA-dependent ATPase FUN30)
- GCN4 (amino acid starvation-responsive transcription factor GCN4)
- GDH2 (glutamate dehydrogenase (NAD(+)))
- HSM3 (Hsm3p)
- KSS1 (mitogen-activated serine/threonine-protein kinase KSS1)
- LSM2 (Sm-like protein LSM2)
- MMS22 (Mms22p)
- MOT1 (DNA-binding ATPase)
- NAB2 (mRNA-binding protein NAB2)
- NAS2 (Nas2p)
- NAS6 (Nas6p)
- NAT1 (peptide alpha-N-acetyltransferase complex A subunit NAT1)
- PEP1 (type I sorting receptor)
- PEX7 (Pex7p)
- PGK1 (phosphoglycerate kinase)
- PRE1 (proteasome core particle subunit beta 4)
- PRE10 (proteasome core particle subunit alpha 7)
- PRE6 (proteasome core particle subunit alpha 4)
- PRE8 (proteasome core particle subunit alpha 2)
- PUF3 (mRNA-binding protein PUF3)
- RAD23 (Rad23p)
- RPC82 (DNA-directed RNA polymerase III subunit C82)
- RPN1 (proteasome regulatory particle base subunit RPN1)
- RPN10 (proteasome regulatory particle base subunit RPN10)
- RPN11 (proteasome regulatory particle lid subunit RPN11)
- RPN12 (proteasome regulatory particle lid subunit RPN12)
- RPN13 (proteasome regulatory particle lid subunit RPN13)
- RPN14 (Rpn14p)
- RPN2 (proteasome regulatory particle base subunit RPN2)
- RPN3 (proteasome regulatory particle lid subunit RPN3)
- RPN4 (stress-regulated transcription factor RPN4)
- RPN5 (proteasome regulatory particle lid subunit RPN5)
- RPN6 (proteasome regulatory particle lid subunit RPN6)
- RPN7 (proteasome regulatory particle lid subunit RPN7)
- RPN8 (proteasome regulatory particle lid subunit RPN8)
- RPN9 (proteasome regulatory particle lid subunit RPN9)
- RPT1 (proteasome regulatory particle base subunit RPT1)
- RPT2 (proteasome regulatory particle base subunit RPT2)
- RPT3 (proteasome regulatory particle base subunit RPT3)
- RPT4 (proteasome regulatory particle base subunit RPT4)
- RPT5 (proteasome regulatory particle base subunit RPT5)
- RPT6 (proteasome regulatory particle base subunit RPT6)
- RRI2 (Rri2p)
- RTK1 (putative serine/threonine protein kinase RTK1)
- RVB2 (RuvB family ATP-dependent DNA helicase reptin)
- SBP1 (Sbp1p)
- SCC2 (cohesin-loading factor complex subunit SCC2)
- SEC18 (AAA family ATPase SEC18)
- SEM1 (proteasome regulatory particle lid subunit SEM1)
- SLT2 (mitogen-activated serine/threonine-protein kinase SLT2)
- SSB2 (Hsp70 family ATPase SSB2)
- TCD2 (tRNA threonylcarbamoyladenosine dehydratase)
- TFC3 (transcription factor TFIIIC subunit TFC3)
- TOM1 (E3 ubiquitin-protein ligase TOM1)
- UBC
- UBP6 (ubiquitin-specific protease UBP6)
- VPS45 (Vps45p)
